Organism: Mus musculus
Source: miEAA, GO Annotations indirect mature

microRNAs (3):
mmu-miR-223-3p, mmu-miR-7b-5p, mmu-miR-9-5p

microRNA set: negative regulation of IRE1-mediated unfolded protein response (GO:1903895)
